Allantois
Homo sapiens, Enrichr library Jensen TISSUES

Set type: genes or proteins expressed in a tissue or cell type
Resource: http://tissues.jensenlab.org/

Genes (14):
- AMN (amnion associated transmembrane protein)
- BMP4 (bone morphogenetic protein 4)
- CDX4 (caudal type homeobox 4)
- DMAP1 (DNA methyltransferase 1 associated protein 1)
- DPH3 (diphthamide biosynthesis 3)
- DPH5 (diphthamide biosynthesis 5)
- DRAP1 (DR1 associated protein 1)
- FOXF1 (forkhead box F1)
- GCM1 (GCM transcription factor 1)
- KDR (kinase insert domain receptor)
- PRDM6 (PR/SET domain 6)
- SMAD5 (SMAD family member 5)
- TBX4 (T-box transcription factor 4)
- ZDHHC13 (zDHHC palmitoyltransferase 13)
